Organism: Homo sapiens
Source: ChEA3 tissue library, liver
Content: genes co-expressed with the factor in samples of this tissue

Co-expressed genes (300):
GFPT2, CLMP, IGFBP5, P4HA3, MMP2, NBL1, CDH13, XYLT1, DNAH10, FBXO32, OLFML2A, PI15, PRRX1, LEP, EN1, COL6A2, CCN4, CEMIP, PPP1R14C, ADAM12, COL6A3, RNF182, HRH1, ADPRHL1, CHI3L2,
GAS1, TGFBI, RHOQ, HTRA3, TNC, HOXC10, PPP1R18, DDIT4, RASSF8, OLAH, GPR173, TIMP1, AHRR, SPRED3, HILPDA, ANGPTL4, IL24, CFAP96, MROH9, LDHA, INHBA, PMCH, MEDAG, ADARB1, RFX8,
NAV1, MMP14, SYDE1, AKT3, ZEB1, ITGA5, TWIST1, KCNK2, GALNT15, WNT10B, NRIP3, FMNL3, POPDC1, DCN, STAC2, MMP3, ENO2, CCN5, WDR47, HAS1, COL6A1, KCNJ18, SLC16A6, FOLR1, TNFAIP6,
ITGA10, SH3PXD2B, HSPB2, LHX6, CSF3, PTPN1, TTC4P1, OSBPL5, ERMN, KCTD9, SPOCD1, AC063976.7, RP1-290F12.3, NOTCH3, POSTN, LRRC49, HSPG2, KLF7, OSMR, SYN2, KLHL35, ALPI, CRTC3, JCAD, HOXC11,
RASA3, ART1, TRAF3IP2, PYGO1, DHX40, RP11-540B6.3, LTBP1, ADAMTS4, STK38L, HOXC4, CTC-295J13.3, PASD1, FOXN1, NRXN2, ICAM5, KIRREL1, SPINK5, SIX1, IQGAP1, RPSAP52, AOC2, LDLRAD3, PGM2L1, ESYT2, STON1,
KIF26A, STC1, WDR41, A4GALT, NKD2, PHF21A, RALA, HNRNPA1P38, FTSJ1, DDR2, PRKD3, PPFIA4, SLAMF8, NIBAN2, BACE2, NYAP2, CYBRD1, RP11-155G14.5, RCN3, SNAI1, SULF1, MEX3B, ARF4P2, SIX4, CFAP45,
OR2Z1, TANC2, TMEM178B, CHST11, PLXND1, GLP2R, PCDHGA12, MCHR1, SEL1L2, RP11-269G24.7, RNF24, CSNK1E, ELK3, BEGAIN, FTLP15, DNAJC18, SLC35E4, ACAN, HAS2, ARHGEF19, SPINK13, CD55, BHLHE41, MRC2, POPDC3,
STC2, HCN2, SWAP70, LINC02693, HMX3, CACNB1, TWIST2, COL7A1, ADAMTS2, GNRH1, MXRA7, EYA4, IER3, CTD-2228K2.2, DLG4, MYO10, PAPPA, OR51B4, MPP2, PRR5L, CTD-2287O16.3, CA12, RAB23, TEX36, GJC1,
RP11-451F20.1, HK2, ITPRIP, AC016717.1, PDGFRA, CKAP2P1, CNGA3, DENND3, MYBPH, LRP12, DIRAS1, HOXC6, HMGN1P13, PANX1, WNT5B, GARIN5B, LLNLR-271C9.1, MN1, MUC12, NODAL, SYT11, KDM3A, BCOR, AMPD3, KCTD10,
DDX50, LOXL2, APOD, SFXN3, WDR86, COPS2, CAMKK1, SH3RF3, SAMD11, SGIP1, FAP, TPM4, SSH1, BCL6, RHOJ, SPMAP2, ADAMTS14, DIXDC1, FOXC2, GPR161, BNIP3L, SPDL1, PMS2CL, CPM, MYO1E,
RECQL, CFAP36, ADAMTS7, POFUT4, ICE1, PTDSS2, RFLNB, SPOCK1, PDLIM4, PRUNE2, CYTH3, SHISAL1, POLR3D, YEATS2, FOXL2, SNRPA1, LL0XNC01-240C2.1, RHCG, GPR176, TBC1D28, IKBIP, RAB13, CFAP58, RP11-132M7.2, LIMA1,
SLC9A5, EEF1A2, USP32P3, PHF20, GIPC3, IL1A, LIMS4, SMS, IGFBP6, UBXN7, CTHRC1, ITPR1, CNOT8, RNASE9, MTHFD1L, CAPRIN1, ENTREP1, ISLR, TIPE3, PTPN12, GTF3C4, ITGA11, NUP160, ADM, CBL

Transcription factor: KLF17 (KLF transcription factor 17)
